PMC10838672__F3
Homo sapiens, Harmonizome dataset PFOCR Pathway Figure Associations 2024

PI3K/AKT/mTOR signaling pathway and targeted inhibitors (Pathway Figure Optical Character Recognition, )

Study: PMC10838672
Link: https://pfocr.wikipathways.org/figures/PMC10838672__F3.html
Set type: pathway
Association: protein-pathway associations extracted from figures in published literature
Measurement: association by literature curation

Genes (12):
BAD, CCND1, EGFR, ERBB2, FOXO1, GSK3B, PDK1, PTEN, RET, SRPK2, TSC1, TSC2
